Organism: Mus musculus
Source: Mouse Genome Informatics, Mammalian Phenotype annotations of single-gene genotypes

Genes whose perturbation gives this phenotype (10):
- Scube1 (signal peptide, CUB domain, EGF-like 1): Scube1<tm1Rbya>/Scube1<tm1Rbya> PMID:18303018
- Tcof1 (treacle ribosome biogenesis factor 1): Tcof1<tm1Mjd>/Tcof1<+> PMID:10888597
- Hhat (hedgehog acyltransferase): Hhat<Tg(TFAP2A-cre)1Will>/Hhat<Tg(TFAP2A-cre)1Will> PMID:23055936
- Gtf2ird1 (general transcription factor II I repeat domain-containing 1): Gtf2ird1<Gt(XE465)Byg>/Gtf2ird1<+> PMID:19109438
- Hectd1 (HECT domain E3 ubiquitin protein ligase 1): Hectd1<opm>/Hectd1<opm> PMID:17442300; Hectd1<Gt(XC266)Byg>/Hectd1<Gt(XC266)Byg> PMID:17442300
- Tfap2a (transcription factor AP-2, alpha): Tfap2a<tm1Jae>/Tfap2a<+> PMID:11967920
- Sp8 (trans-acting transcription factor 8): Sp8<tm1Smb>/Sp8<tm1Smb> PMID:23872235
- Alx1 (ALX homeobox 1): Alx1<tm1Crm>/Alx1<tm1Crm> PMID:8673125
- Ski (ski proto-oncogene): Ski<tm1Cco>/Ski<tm1Cco> PMID:9284043
- Apaf1 (apoptotic peptidase activating factor 1): Apaf1<ytj>/Apaf1<ytj> PMID:23892366

Phenotype: absent interparietal bone
absence of the bone of the cranium that lies above and anterior to the occipital bone in some mammals
Identifier: MP:0004383
Parent terms: is a abnormal interparietal bone morphology
